GO term: 4-alpha-glucanotransferase activity
Species: Arabidopsis thaliana
Database: Gene Ontology annotations
Description: Catalysis of the transfer of a segment of a (1->4)-alpha-D-glucan to a new 4-position in an acceptor, which may be glucose or (1->4)-alpha-D-glucan.
Identifier: GO:0004134
Parent terms: is a hexosyltransferase activity
Aspect: molecular function
Evidence codes: IBA biological aspect of ancestor; IDA direct assay; IEA electronic annotation; IMP mutant phenotype

Genes annotated directly (3):
- DPE1 (disproportionating enzyme): enables, IMP PMID:11359613; IEA; IBA
- UGT71C3 (UDP-glucosyl transferase 71C3): enables, IDA PMID:30962291
- DPE2 (disproportionating enzyme 2): enables, IDA PMID:16640603; IDA PMID:16980562; IEA; IBA
